amino acid transmembrane transporter activity (GO:0015171)
Danio rerio, FishEnrichr library GO Molecular Function 2018

Set type: genes annotated to a Gene Ontology molecular function

Genes (39):
- si:ch73-352p4
- si:dkey-126h10
- si:dkeyp-120h9
- slc15a1b (solute carrier family 15 member 1b)
- slc32a1 (solute carrier family 32 member 1)
- slc36a1 (solute carrier family 36 member 1)
- slc36a4 (solute carrier family 36 member 4)
- slc38a10 (solute carrier family 38 member 10)
- slc38a11 (solute carrier family 38 member 11)
- slc38a2 (solute carrier family 38 member 2)
- slc38a3a (solute carrier family 38 member 3a)
- slc38a3b (solute carrier family 38 member 3b)
- slc38a4 (solute carrier family 38 member 4)
- slc38a5a (solute carrier family 38 member 5a)
- slc38a5b (solute carrier family 38 member 5b)
- slc38a6 (solute carrier family 38 member 6)
- slc38a7 (solute carrier family 38 member 7)
- slc38a8a (solute carrier family 38 member 8a)
- slc38a8b (solute carrier family 38 member 8b)
- slc38a9 (solute carrier family 38 member 9)
- slc3a1 (solute carrier family 3 member 1)
- slc43a1a (solute carrier family 43 member 1a)
- slc43a1b (solute carrier family 43 member 1b)
- slc43a2a (solute carrier family 43 member 2a)
- slc43a2b (solute carrier family 43 member 2b)
- slc66a1 (solute carrier family 66 member 1)
- slc6a18 (solute carrier family 6 member 18)
- slc6a19a.1 (solute carrier family 6 member 19a, tandem duplicate 1)
- slc6a19b (solute carrier family 6 member 19b)
- slc7a10a (solute carrier family 7 member 10a)
- slc7a10b (solute carrier family 7 member 10b)
- slc7a11 (solute carrier family 7 member 11)
- slc7a5 (solute carrier family 7 member 5)
- slc7a6 (solute carrier family 7 member 6)
- slc7a7 (solute carrier family 7 member 7)
- slc7a8b (solute carrier family 7 member 8b)
- slc7a9 (solute carrier family 7 member 9)
- tmem44 (transmembrane protein 44)
- zmp:0000001267 (zmp:0000001267)
